Anterior beaking of lumbar vertebrae
Homo sapiens, Human Phenotype Ontology gene annotations

Anterior tongue-like protrusions of the vertebral bodies of the lumbar spine.

Identifier: HP:0008430
Synonyms: Anterior tongue-like protrusion of lumbar vertebral bodies
Parent terms: is a Beaking of vertebral bodies

Genes with this phenotype in their diseases (6):
- SLC13A1 (solute carrier family 13 member 1): hyposulfatemia with skeletal dysplasia (OMIM:621654, 2/2)
- GLB1 (galactosidase beta 1): GM1 gangliosidosis type 3 (OMIM:230650)
- GALNS (galactosamine (N-acetyl)-6-sulfatase): mucopolysaccharidosis type 4A (OMIM:253000, 1/1)
- GUSB (glucuronidase beta): mucopolysaccharidosis type 7 (OMIM:253220); Mucopolysaccharidosis type 7 (ORPHA:584, very frequent)
- FUCA1 (alpha-L-fucosidase 1): fucosidosis (OMIM:230000, 1/1); Fucosidosis (ORPHA:349, very frequent)
- AGA (aspartylglucosaminidase): Aspartylglucosaminuria (ORPHA:93, frequent)
